# negative regulation of viral genome replication

Organism: Homo sapiens
Source: Harmonizome dataset GO Biological Process Annotations 2025
Set type: biological process
Association: gene-biological process associations from curated gene annotations
Measurement: association by literature curation

Any process that stops, prevents, or reduces the frequency, rate or extent of viral genome replication. (Gene Ontology, GO_0045071)

Genes (49):
AICDA APOBEC3A_B APOBEC3B APOBEC3C APOBEC3D APOBEC3F APOBEC3G APOBEC3H BANF1 BST2 BTBD17 CCL5 EIF2AK2 FAM111A HMGA2 IFI16 IFIH1 IFIT1 IFIT5 IFITM1 IFITM2 IFITM3 IFNB1 IFNL3 ILF3
INPP5K ISG15 ISG20 LTF MAVS MX1 N4BP1 OAS1 OAS2 OAS3 OASL PLSCR1 PROX1 RNASEL RSAD2 SHFL SLPI SRPK1 SRPK2 TNF TNIP1 TRIM6-TRIM34 ZC3HAV1 ZNFX1

Link: http://amigo.geneontology.org/amigo/term/GO:0045071
